Organism: Mus musculus
Source: MSigDB 2026.2.Mm, GO biological process

Members (156):
Abl1, Abl2, Ada, Anxa1, Ap3b1, Ap3d1, Armc5, Ascl2, Atf2, Atp7a, Batf, Bcl11b, Bcl2, Bcl3, Bcl6, Blm, Braf, Brd2, Brd4, Cbfb, Ccl19, Ccr2, Ccr7, Cd1d1, Cd69,
Cd83, Cracr2a, Ctsl, Entpd7, Eomes, Ep300, Fosl2, Foxp1, Foxp3, Fut7, Gadd45g, Gata3, Gimap3, Gimap5, Gli3, Gpr18, Gpr183, Gpr65, Hlx, Hmgb1, Icos, Icosl, Ifitm2, Ifitm3, Ifng,
Igtp, Ihh, Ikzf1, Il10, Il12a, Il12b, Il12rb1, Il12rb2, Il18, Il18r1, Il2, Il21, Il23a, Il27, Il2rg, Il4, Il4ra, Il6, Il6ra, Irf1, Irf4, Itk, Itpkb, Jak2, Jak3,
Kcnk18, Kctd9, Klhl25, Kmt2a, Lef1, Lgals1, Loxl3, Ly9, Malt1, Men1, Mir301, Mir326, Mtor, Myb, Nckap1l, Ncor1, Nfkbid, Nfkbiz, Nkap, Nkx2-3, Nlrp3, Opa1, Otud5, Pax1, Pdp2,
Pf4, Pik3r1, Pla2g2d, Pnp, Prdm1, Prkcz, Psap, Psmb11, Ptcra, Ptger4, Rara, Rc3h1, Rc3h2, Relb, Rhoa, Ripk2, Rora, Rorc, Rpl22, Rsad2, Runx1, Runx3, Sash3, Satb1, Sema4a,
Sh3rf1, Shb, Shh, Slamf6, Slc4a2, Smad7, Socs1, Socs5, Spn, Stat3, Stat4, Stat5a, Stat6, Syk, Tbk1, Tbx21, Tcf7, Tgfb1, Tgfbr2, Tmem98, Tnfsf18, Tnfsf4, Tnfsf8, Tox, Traj18,
Txk, Zap70, Zbtb7b, Zc3h12a, Zfp35, Zfp683

Gene list: GOBP_ALPHA_BETA_T_CELL_DIFFERENTIATION
alpha-beta T cell differentiation
Exact source: GO:0046632
